Organism: Rattus norvegicus
Source: Alliance of Genome Resources disease annotations
Evidence codes: IEA electronic annotation

Associated genes (1):
- Fbxo28 (F-box protein 28): implicated via orthology, IEA based on FBXO28 (Hsa)

Disease: developmental and epileptic encephalopathy 100
A developmental and epileptic encephalopathy characterized by onset of variable types of seizures in the first months or years of life preceded by global developmental delay that has material basis in heterozygous mutation in the FBXO28 gene on chromosome 1q42.
Identifier: DOID:0070386
Synonyms: DEE100; early infantile epileptic encephalopathy 100; FBXO28-RELATED CONDITION
Parent terms: is a autosomal dominant disease; is a developmental and epileptic encephalopathy
